mRNA transport
Candida parapsilosis CDC317, Gene Ontology annotations

The directed movement of mRNA, messenger ribonucleic acid, into, out of or within a cell, or between cells, by means of some agent such as a transporter or pore.

Identifier: GO:0051028
Parent terms: is a RNA transport
Child terms with annotated genes: mRNA export from nucleus (11)
Aspect: biological process
Evidence codes: IEA electronic annotation

Genes annotated directly (2):
- MEX67 (Mex67p): acts upstream of or within, IEA
- SHE3 (She3p): acts upstream of or within, IEA

Further genes annotated to more specific terms (11):
- CPAR2_100660 (uncharacterized protein)
- CPAR2_206740 (uncharacterized protein)
- CPAR2_213910 (linker nucleoporin)
- CPAR2_303340 (uncharacterized protein)
- CPAR2_404400 (RNA-binding protein)
- CPAR2_808780 (uncharacterized protein)
- ELF1 (Elf1p)
- GCR3 (Gcr3p)
- GLE2 (RNA export factor)
- NUP188 (Nup188p)
- NUP84 (Nup84p)
